Organism: Homo sapiens
Source: Enrichr library ARCHS4 Kinases Coexp
Set type: genes whose expression correlates most with the named gene across public RNA-seq samples
Resource: http://amp.pharm.mssm.edu/archs4

Genes (299):
ABTB1 ACAP1 ADAM8 ADCY7 ADGRE2 ADGRE3 ADGRE5 AKAP13 AKNA ANKRD44 AOAH APBB1IP APOL3 APOL6 AQP9 ARAP1 ARHGAP25 ARHGAP27 ARHGAP30 ARHGAP4 ARHGAP45 ARHGAP9 ARHGEF1 ARRB2 ATG16L2
ATG2A ATM ATP11B ATP2A3 ATXN7 BMAL1 BTG1 BTG2 BTN3A1 BTN3A3 C11orf21 C16orf54 C5AR1 CARD8 CASP8 CCDC69 CCDC88B CCDC88C CD247 CD28 CD300LB CD300LF CD3E CD48 CD5
CD53 CD6 CDC42SE1 CFLAR CFP CHST15 CLEC2D CLEC7A CORO1A CORO7 CSF2RB CSK CTB-133G6.1 CTD-2207O23.3 CTDSP1 CTSS CYBC1 CYLD CYTH1 CYTH4 CYTIP DEF6 DENND1C DENND2D DENND3
DNAH1 DOCK10 DOCK2 DOCK8 DPEP2 DUSP1 EDEM1 EFHD2 ELF4 ETS1 EVI2B FAM78A FGD3 FGR FLI1 FMNL1 FOSL2 FYB1 GBP2 GIMAP1 GIMAP2 GIMAP6 GIMAP8 GMIP GPR65
GPRIN3 GPSM3 GRK2 GRK6 GVINP1 HCK HCLS1 HLA-A HLA-B HLA-E ICAM3 IGF2R IGLC1 IGLL5 IGLV2-14 IKZF1 IL10RA IL16 IL17RA IL2RB IL2RG IL6R IL7R INPP4A INPP5D
IRF1 IRF9 ITGAL ITGAX ITGB2 ITGB7 ITK ITSN2 JAK1 JAK3 JAML KDM2A KDM6B KIAA0040 KLF13 KLF2 KLF6 KLRB1 LAPTM5 LCP1 LCP2 LILRA1 LILRB3 LIMD2 LITAF
LPXN LRCH4 LRRC25 LSP1 LTB4R LYN MAP3K3 MARF1 MBNL1 MCL1 MEFV MLLT6 MOB3A MPEG1 MX2 MYD88 MYO1F MYO1G MYO9B NBEAL2 NCF2 NCKAP1L NFAM1 NFKBIA NIBAN1
NLRC3 NLRC5 NLRP1 NOD2 OTUD5 PARP8 PARVG PBXIP1 PIK3CD PIK3IP1 PIK3R5 PIM2 PLCB2 PLEKHA2 PPM1M PPP1R18 PREX1 PRF1 PRKCD PRKCH PSD4 PSTPIP1 PTAFR PTK2B PTPN6
PTPRC PTPRJ RAB43 RAC2 RASA3 RASAL3 RASGRP2 RASGRP4 RASSF2 RASSF3 RBL2 RELT RESF1 RGS14 RIPOR2 RNF149 RNF166 RNPEPL1 RP11-1094M14.8 RP11-167N4.4 RP11-686D22.10 RPS6KA1 RUNX3 SAMHD1 SASH3
SBNO2 SELPLG SEMA4A SEMA4D SEPTIN1 SH3BP1 SH3BP2 SIGLEC10 SIRPB1 SIRPB2 SLC12A6 SLC12A9 SLFN5 SMAP2 SMCR8 SNX20 SORL1 SP100 SP110 SSH2 ST3GAL1 STAT6 STK10 STK17B STK4
STX11 STXBP2 SUN2 SUSD6 SYNE3 TAGAP TAP1 TAPBPL TBC1D10C TC2N TCIRG1 TEP1 TGFB1 THEMIS THEMIS2 TLR1 TLR2 TLR8 TMC6 TMC8 TMEM154 TMEM63A TMEM71 TNFAIP3 TNFRSF14
TNFRSF1B TNFSF14 TRAF3IP3 TRANK1 TRAPPC10 TRDV2 TREM1 TRIM25 TSC22D3 TXNDC11 TXNIP TYK2 VAV1 VSIR WAS WIPF1 XPO6 ZAP70 ZBTB7B ZDHHC18 ZFP36 ZNF276 ZNF335 ZZEF1

Gene list: ERN1 human kinase ARCHS4 coexpression
